Organism: Caenorhabditis elegans
Source: WormEnrichr library GO Biological Process 2018
Set type: genes annotated to a Gene Ontology biological process

Genes (18):
- aex-1 (C2 domain-containing protein aex-1)
- bas-1 (Aromatic-L-amino-acid decarboxylase)
- cat-2 (Biopterin-dependent aromatic amino acid hydroxylase family profile domain-containing protein;Tyrosine 3-monooxygenase)
- cwp-5 (Coexpressed With Polycystins)
- daf-12 (Nuclear hormone receptor HR3;Nuclear hormone receptor family member daf-12)
- itr-1 (Inositol 1,4,5-trisphosphate receptor itr-1)
- kin-10 (Casein kinase II subunit beta)
- kin-3 (Casein kinase II subunit alpha)
- lev-11 (Levamisole resistant protein 11;Tropomyosin;Tropomyosin isoforms a/b/d/f;Tropomyosin isoforms c/e)
- lov-1 (Location of vulva defective 1)
- nphp-1 (Nephrocystin-1-like protein)
- nphp-4 (uncharacterized protein)
- pkd-2 (Polycystin-2)
- rcan-1 (Calcipressin-like protein)
- sek-1 (Dual specificity mitogen-activated protein kinase kinase sek-1)
- ser-1 (G-protein coupled receptors family 1 profile domain-containing protein)
- stam-1 (Signal transducing adapter molecule 1)
- tax-6 (Serine/threonine-protein phosphatase 2B catalytic subunit)

Gene set: male mating behavior (GO:0060179)
